# bbs4

Organism: Homo sapiens
Source: Harmonizome dataset GeneRIF Biological Term Annotations
Set type: biological term
Association: gene-biological term associations from literature-supported statements describing functions of genes
Measurement: association by literature curation

Bardet-Biedl syndrome 4. This gene is a member of the Bardet-Biedl syndrome (BBS) gene family. Bardet-Biedl syndrome is an autosomal recessive disorder characterized by severe pigmentary retinopathy, obesity, polydactyly, renal malformation and mental retardation. The proteins encoded by BBS gene family members are structurally diverse. The similar phenotypes exhibited by mutations in BBS gene family members are likely due to the protein's shared roles in cilia formation and function. Many BBS proteins localize to the basal bodies, ciliary axonemes, and pericentriolar regions of cells. BBS proteins may also be involved in intracellular trafficking via microtubule-related transport. The protein encoded by this gene has sequence similarity to O-linked N-acetylglucosamine (O-GlcNAc) transferases in plants and archaebacteria and in human forms a multi-protein "BBSome" complex with seven other BBS proteins. Alternative splice variants have been described but their predicted protein products have not been experimentally verified.[provided by RefSeq, Oct 2014] (NCBI Entrez Gene Database, 585)

Genes (4):
- BBS1 (Bardet-Biedl syndrome 1)
- BBS2 (Bardet-Biedl syndrome 2)
- BBS4 (Bardet-Biedl syndrome 4)
- OFD1 (OFD1 centriole and centriolar satellite protein)
